Organism: Homo sapiens
Source: miEAA, NPInter precursor

microRNAs (1):
- hsa-mir-216b

microRNA set: PSMA6
